NR2F2 (nuclear receptor subfamily 2 group F member 2) (part 2 of 8)
Homo sapiens, GTRD 20.06

Method: at least one ChIP-seq meta-cluster of the factor in the promoter, -1000 to +100 bp from the transcription start site

Bound genes, continued:
NAT10, ATAD5, SULT4A1, ARID2, RAP2A, ST7-OT4, RNU1-142P, RN7SKP179, PDE1C, MIR4477A, ENSG00000232742, MAPK8, DDX60L, OLMALINC, NPR2, CFAP53, SNORD115-6, AC092068.2, RNA5SP493, ENSG00000269741, DHX38, IPO8, ZNF101, LMTK1, KLK1,
PANK3, LINC02104, ENSG00000271357, FOXC1, HDAC10, RN7SL684P, GRAMD1A, CYYR1-AS1, RAPGEFL1, CENPQ, KIAA1671, MMS19, ENSG00000176912, ENSG00000256343, ENSG00000179277, TAF1, SNX11, MIR449C, TMEM220, AC011473.2, PFDN1, IQGAP1, ENSG00000237584, ZNF609, OCRL,
RNA5SP432, IGLV2-33, BCLAF3, KAT2A, NEMP1, PRLR, CRTC2, CACNA1H, TXNDC9, ENSG00000278200, TRPC5, PHF21A, ENSG00000269107, SMARCA5, MSH6, TANGO2, AC010185.1, ENSG00000278334, MAGEB16, ENSG00000249650, PSORS1C1, BEX1, TNFRSF13C, PCED1B-AS1, SEC23A,
CARHSP1, GATD1-DT, COG5, TRAPPC2L, RUFY4, ASPNAT, ENSG00000241777, PAX8, ENSG00000224100, NRAS, ENSG00000254670, PIK3R6, MYL11, ENSG00000279705, FBRSL1, RN7SL838P, ENSG00000251276, TAF6, ENSG00000248161, TMEM91, MIR4470, ANXA3, AL355076.2, AC012508.2, GJA3,
STXBP6, SLC35G5, C6orf136, CSRP1, BTN1A1, FSCN1, TFIP11-DT, ENSG00000260352, SCML1, LINC02323, ATPAF2, ENSG00000255595, ERMAP, PARP11, LRRC61, SPTAN1, AKT3, LRRC23, ENSG00000204429, ENSG00000265342, INTS6P1, ZMPSTE24, SAT1, GPX5, NAB1,
MIR570, C11orf98, PRDM5, DDIT4L, RPGRIP1, SLC52A2, CYP3A52P, SDC2, AL109954.2, TSSK6, MRPS28, CYP4A11, RNA5SP227, VTRNA1-3, CCL2, ACP2, AC105020.2, HAUS2, MIR3913-2, ENSG00000263551, FREM2, MZT2B, WNK1, ATP6V1F, NDUFA6,
COQ10B, ELN, ST8SIA1, KMT2D, ENSG00000241984, AC145285.2, ENSG00000251112, ENSG00000278971, ICAM5, MIR4672, ENSG00000266537, COBL, ENSG00000267001, ALK, ENSG00000271980, ENSG00000268083, ENSG00000239809, NUDT3, NPAT, WDR74, USP18, AC092800.1, ZNF573, CFAP161, TIMM13,
MIR1910, CCM2L, ENSG00000225369, SPC25, ENSG00000233098, MEF2C-AS1, KIF23-AS1, IL4I1, ENSG00000238150, DNASE1L3, ARL3, ANKRD9, CRLS1, AC067945.2, ATP6V0A2, SSTR5-AS1, ENSG00000273998, AC135048.3, F9, AOC1, OBI1-AS1, RNU6-599P, AL627171.1, ZNF32, ARTN,
DCUN1D1, SLC25A5, HLA-B, AC096920.1, ATF7, PMS2, AL357093.1, ENSG00000258754, PITPNM2-AS1, SCARNA10, CYP7A1, MIR7155, MCAT, CD8A, MGAT1, NFE2L1-DT, IL21R, TOMM40L, ENSG00000223920, DICER1, LMX1B-DT, MOCS1, COQ5, TMEM191A, ENSG00000213279,
SEC23A-AS1, METAP1D, NMNAT1, SLC6A12, RANBP10, ENSG00000281781, ENSG00000248092, SOS2, ENSG00000224916, PAX1, DDC-AS1, SYCE3, IL32, DDX46, TAF9B, DLGAP3, CDKN2A, ROM1, ACE2, OR5D15P, MTFR1L, DPH7, EIPR1, JADE2, AC092718.5,
ENSG00000180385, IGF2BP1, AC008878.4, BAIAP2L1, PPP3R2, PLIN1, MCM3AP-AS1, KLF13, ENSG00000257878, BICDL2, TFB1M, DDX19A-DT, AC068789.1, PIM1, ENSG00000279089, DSCC1, ZNF566, FAM47E, UBE2G2, MS4A6A, PITPNC1, MICU2, ENSG00000205622, NKPD1, GAB3,
CIDECP1, RNU6-739P, IL6ST-DT, ENSG00000223976, CCT6A, PTK2, A2M, ANG, AL136360.2, NINL, AP002815.1, AL450263.1, ARFGEF3, LOC100287148, LOC124900339, SHB, MT-TA, MIR3692, AC015726.2, AQP5-AS1, ENSG00000264187, CNOT12, AC006141.1, DCUN1D5, NLGN2,
ENSG00000227133, CRIP1, NUP188, AC113608.2, SYNJ2, TRIM31, PROK2, ZDHHC5, TEX53, WNK2, NEIL2, HNRNPH2, TCL1B, TPP1, SUCLG1, ENSG00000223725, ENSG00000273167, ENSG00000238166, ZNF783, PRKCQ-AS1, AC007250.1, YBX1P7, CES4A, RNU5E-6P, AC010422.4,
TPD52L2, LCORL, UQCR10, AC084116.1, SCN1B, ENSG00000263063, ENSG00000178882, TMED4, RSPRY1, METTL5P4, AGGF1, FLJ33534, SERPINA1, CYSRT1, RN7SL204P, ENSG00000224458, SLC25A27, PFKFB4, PTPRH, TSG101, PLS1, AKR1E2, RNPS1, RNA5SP368, AL357140.2,
AP001439.1, HS6ST1, ACTR3C, COQ10A, ENSG00000257512, ZNF180, TEX38, POPDC1, ENSG00000258668, AL157888.1, ENSG00000264920, SRSF9, RN7SL600P, SPECC1L, NOP9, RPS6P12, IGF1, PPP1R13B-DT, CLN3, TRAPPC2B, PRR14, BRME1, MED8, ANK3, OS9,
DDR2, ESYT1, GJC3, TGFBR3L, HLA-DRB6, ENSG00000259461, ENSG00000271681, LINC01909, LNX1-AS1, AC093677.2, CFAP100, FBF1, NFIC, S100A7, NEMP2, ENSG00000258290, SCIN, AC114488.3, NCBP2AS2, RLF, LCAT, MOSMO, HACE1, ENSG00000248590, SEMA3G,
MARK2P11, AREG, WEE1, ANTXR2, CALHM6, TNPO3, NME5, CDNF, ENSG00000260657, EEF1AKMT1, NEPRO-AS1, RTF2, TNXB, AL163953.1, PHF10, ENSG00000228782, MIR6715A, COG1, KCNK10, EGILA, ENSG00000259003, SNHG12, PIGH, FN3KRP, LIMS2,
ZNF146, NTN4, RNU7-115P, DMAC2, SGO2, ALDH9A1, VRTN, RNA5SP244, MYEOV, MMADHC, TMEM268, MAP3K21, RHBDF1, Z97205.1, CCL21, LINC03062, RACGAP1, ENSG00000169662, ENSG00000270632, BIN3, ENSG00000280220, ENSG00000254114, ERCC8, ENSG00000267121, MIR219B,
AC008957.3, ENSG00000272734, FOXRED1, PIEZO1-AS1, ANKRD65, CDK17, TJP1, INAFM2, AC016722.1, C19orf67, YWHAG, NAGS, KIF7, SCIRT, ENSG00000204791, LRRK1, SWT1, ACTN1-DT, ENSG00000234564, ROPN1L, ENTREP3, RNU6-954P, S100P, TNS1, ZNF45,
TOR3A, AHSA1, TCAF1, MIR649, CD8B2, SELENOF, NDUFB5, PDIA5, INTS3, EEF1E1, TTC41P, AL138885.2, PKP4, ZNF787, FIS1, KRT10-AS1, ANKZF1, THOC2, OPTN, PACRGL, DNHD1, ENSG00000259990, CLDN6, ENSG00000230092, CCDC88A,
SAPCD2P2, LOC105374308, ASPSCR1, IPO11, BDH1, CASZ1, KLK2, DLL4, TRGV1, GBP2, ENSG00000267771, VPS18, ZNF708, GHRHR, ELOVL7, KCNJ2, CAMSAP2, HGH1, B4GALNT2, ILDR2, ENSG00000250264, RNU6-168P, FDPSP3, ATP5PO, LINC01807,
BCRP2, NCKAP5, ENSG00000254791, FCRLB, ENSG00000215571, ENSG00000270402, L3MBTL1, AL162311.3, MIR5708, UQCRQ, CFAP97, AL359706.1, NEMF, TOR1A, ENSG00000218976, DTD2, CHRD, AC109454.2, KTI12, COL16A1, SCT, TGOLN2, TTC19, SLC48A1, YWHAH,
TACC2, PPIC, OR7E106P, CCDC127, LYPD1, RPL4, TPK1, HEMK2, PHF23, CCDC150P1, CAPN3, ALDH1L2, SH3BP5, YJU2B, RRAGA, NUDT8, LINC02615, AATBC, RPSAP31, FYN, ENSG00000272057, PLPBP, AL161638.2, RN7SL734P, POMT2,
PMS2P4, SIGLEC11, EPS15L1, LYPD2, KLK6, LZTFL1, ENSG00000259585, ENSG00000258694, AC117394.2, ENSG00000272525, GPATCH2, PHF11, ORAI1, USP53, BCOR, NFKBIB, DNLZ, MT-TL1, CIMIP6, C12orf57, RNF14P3, RNU6-1148P, BMP1, ENSG00000227379, RND2,
CHURC1-FNTB, ACAD9, CHTOP, ENSG00000217178, FOSL2-AS1, ATL3, ENSG00000250644, PLAG1, ENSG00000227644, SLC17A3, ENSG00000226074, ALDH2, COASY, RPSAP45, QTMAN-AS1, IFNL4P1, AC009505.1, MIR4754, EPHB1, RPS2P32, ZC3H6, ENSG00000271343, QPCT, LACTB2, COX7A2,
RNASET2, TLE1, TRAF1, AC099681.3, NUTF2P5, ITM2B, CHST7, BLOC1S5, SCN5A, CPAMD8, SKA1, KDSR, PLCD3, NOPCHAP1, ENSG00000261804, PRTG, ENSG00000251003, ZFAND3-DT, TSPY26P, KLHL12, POLR1G, ENSG00000224806, FBXL7, PRAMEF1, ENSG00000267322,
NAA20, MNAT1, ENSG00000226067, KIF4A, ENSG00000269038, FAM222A, FAM168A, RN7SL296P, Z83843.1, AL109741.3, AFDN, SNU13, RASGRF2, ZMYM4, AC091979.2, STAU2, ENSG00000218582, AC243585.2, ENSG00000219190, AL139384.2, UBFD1, ARF4, ENSG00000185221, AC113331.1, PTPN22,
GPATCH4, SMYD2, WDR55, RNF149, SBSN, NBN, AC011731.1, ENSG00000260281, MT-TN, SGF29, DYNLL1, TEC, RNF5, MYH9-DT, AC005856.1, MAGIX, ESCO2, LINC00917, MDGA2, ENSG00000214820, TMEM106C, DSTYK, NALF2, ENSG00000235082, PIF1,
AC246787.2, ENSG00000227242, AC026462.4, CHCHD2P1, DDB2, P4HA3, REEP3, AC093249.2, GLCE, SCP2, SMAP1, ENSG00000215154, LINC02741, SDCCAG8, ECE1-AS1, MYL3, MIR8059, AL138963.4, MAD2L1BP, EBPL, THAP9-AS1, COMP, LINC00339, PSPN, AC027682.5,
FCHO2, BTBD9, LINC01091, EPN3, MIR4312, AL136115.1, MEF2D, MTHFD2, UBE3B, GLCCI1, ADORA1, FAM221B, LOC730668, ENSG00000227018, MIR6780A, LRTM1, PLEKHO1, TYMS, PTK2B, RALGPS2, RAB36, KRT86, LOC105375623, PDP2, ACKR2,
AC018529.1, HTD2, DBNDD1, UCKL1, MBP, AL590666.1, PURA, MXD3, AC004233.2, MIMT1, HUS1B, HINT2, SLC35B2, CIAO2B, SDCBP2, TMEM18, ENSG00000258996, BNIPL, CCND3, LINC00467, TRPM3, OTUD5, AC026726.1, ATG13, GPR143,
DPY19L3, RNVU1-4, AC022960.2, ZNF584, THBS3-AS1, ICA1L, CD163L1, ENSG00000228481, AL359878.1, FAM13C, TDG, RNF13, AP001363.1, ERCC6L, MTCH2P2, CALD1, ADRB2, AC010280.3, NSUN4, LINC01843, HADH, BRI3BP, VWC2, PET117, NXF1,
LRRC37A5P, CCDC183, ERP27, ENSG00000258999, EDN2, FAM169BP, NARF, ENSG00000249359, HJURP, ZNF850-DT, TRIM11-AS1, NMT1, LONRF2, AC006058.3, EIF4EBP2, PLS3, ENSG00000236505, GLRX, LSM2P1, BCL2L2-PABPN1, RN7SL843P, KRTAP5-AS1, AC011511.3, ENSG00000225329, LOC107986494,
GABPB1, MT-ND4L, SERTM1, ENSG00000258633, RPL26L1-AS1, PFKP, ENSG00000261457, KIF13A, MRPL38, ZC3H18, EPHA1, AC103563.2, ANKRD11-AS2, ENSG00000253966, MCM4, SNAP47, FARP1, PRICKLE3, ATP6V0CP3, MMAB, ACE2-DT, AC006435.1, ACTR2, ZNF322, FBXO21,
ZNF316, HHATL, ENSG00000227417, NFE2L3, ZNF268, TBC1D1, ENSG00000277527, RNU6-239P, NARF-AS2, CORO2A, ERI2, ZNF670, ENSG00000280003, PXMP2, LDC1P, ENSG00000280247, APH1B, ZBTB35, AC097724.1, ENSG00000269680, SIN3B, CCNYL2, AC092718.4, ACOT2, ENSG00000276680,
GPC6, CABCOCO1, METTL6, CLIC3, ENSG00000232098, MIR1268A, RRP8, HOXA9, TSNAXIP1, KIF2C, AL357673.2, KIAA1755, DENND6A, SRGAP2C, PTGIR, SLC7A11, HOXA5, ENSG00000276538, Z93930.2, SLC22A15, LINC02873, CFAP52, MYBPHL, MAD2L2, SH3RF1,
PGLS-DT, ENSG00000276784, ENSG00000264300, ENSG00000279841, TMEM106B, BCL7B, CRB3, CPSF3, ENSG00000272166, AL121929.1, DHRS7B, CA8, ARHGAP9, RNA5SP89, HOXA1, ENSG00000251405, TOP3B, SNORD12C, NECAB1, ENSG00000259370, REL, LINC02068, NBR2, ZNF862, ANXA7,
SELENOV, PRDX5, FIP1L1, ENTREP2, AC142472.1, MEIS3, ENSG00000250448, BCAR3, MCHR2-AS1, AC009093.6, HEBP2, HTR7P1, RNY1, GRAMD1B, CDC73, RNU12, C10orf95-AS1, SLC25A25, VDAC1P13, ARSJ, PKD1P6, NFILZ, ENSG00000267142, LINC01128, TSC22D1-AS1,
ENSG00000235280, IL19, TRIM32, HRCT1, PTK6, MIR4512, LDHAL6A, NDUFS1, SLC38A8, LINC01767, ENSG00000264444, MCTP2, LOC101928525, PHKG2, ENSG00000232480, G0S2, GPC2, SP4, RNF212, ODAD3, SLC38A6, ENSG00000279372, ADGRE3, SGSM2, AC008581.1,
LINC01381, KLHDC7B-DT, ZNF274, DERL3, ENSG00000257941, ENSG00000258956, DUSP18, TEAD4, AC124276.1, AURKAIP1, LMAN2, CCNG1, SERTAD4, ARHGEF25, RPF2, ING4, XRCC2, ENSG00000261094, SLC22A31, AC018766.1, PEX2, KRT18P57, AF186192.3, PRMT5-DT, NRG2,
HEXB, GNL1, EOGT, LYRM4, STAP2, MYL12A, LSM10, LINC00575, UROS, KDM2A, ENSG00000268564, AC114489.1, LOC100420930, SH3YL1, YWHAEP7, SLC19A4P, CIMIP4, ATF6-DT, ENSG00000258179, AC078795.1, ZNF69, ENSG00000259641, WDFY3, NOG, PDZRN3,
LPIN2, YPEL4, AC015813.4, KIAA1191, CCNE2, NAA38, PTPRU, CLMP, POC5, HIGD2AP1, SHTN1, RSAD1, LOC100631243, NOL4L, RPS19BP1, BTG1, AC005828.5, PIK3CA-DT, SLC23A1, PROM1, AC007114.2, RCBTB2, SHH, PITPNA-AS1, MIR6781,
BX539320.1, FAM220A, PLPPR5, D2HGDH, ENSG00000225975, SFXN5, ERVFRD-1, ZNFX1, AC087362.1, MTG2, CATSPER1, CEBPG, MMP23B, LRRC8E, RN7SL211P, LZTS3, ENSG00000198738, SCAANT1, TBL2, AP003306.2, SSC5D, ENSG00000246100, VDR, TBC1D26, FAM151B,
ENSG00000279369, MIR5684, ENSG00000253618, RNU6-163P, ENSG00000263748, ENSG00000228274, NDUFAF4, PRPS2, KANSL2, NPIPA1, CD151, HDC, PLXDC2, AC084125.1, PDCD2, SERINC4, INIP, BBIP1, TMBIM6, BAALC, FABP5P5, PSMD13, GARRE1, MIR4310, AC019254.1,
BANF1, RPL41, DEFB133, AP3B2, ENSG00000233328, SLC35A2, LINC02482, ENSG00000259269, LOC107985579, APOA5, CPNE2, RUSF1, ENSG00000258285, KIF1A, NKAIN1, PCBP3, UBQLN4, ACOT7, CYB5R2, ENSG00000267314, ARMH2, AC010245.2, TMEM52B, AC008738.6, PPP1CB,
TUBA1B, IRF2BP1, PXDNL, ENSG00000225857, EEIG2, IGF2BP3, APOBEC3B, TNFRSF8, NOP10, MIR4435-2, BAG5, SERPIND1, ARSG, MMP24OS, LINC01012, METTL15, PDCD2P1, PACS1, CLEC14A, SLC25A45, LOC124900473, AL157813.1, HAGH, MYO1A, SCAI,
NHSL1, AC008406.3, LETM2, RRBP1, CADM4, ENSG00000229106, MIR2276, PTGR2, CCR3, IQUB, ENSG00000224400, ENSG00000228340, ENSG00000234494, NRROS, SHISA6, AC008147.2, TPST1, SPACA6-AS1, CTCFL, PAX7, PKP4-AS1, MARVELD1, SOBP, RBBP9, NEUROG2-AS1,
ENSG00000275948, ZNF391, TDRD6-AS1, SLC8A2, ENSG00000225864, LINC01391, ENSG00000255207, CAVIN3, PBX1, TIMM9, OTOP1, RN7SL82P, SNHG33, ENSG00000259363, AC074194.1, AC010997.3, MRPL22, SCN2B, ENSG00000267179, ENSG00000230084, NAPG, CAPN14, DORIP1, CLPP, PTAFR,
GRK3, ENSG00000250536, HCG15, PLEKHA4, RNA5-8SP2, ACSS1, RNF10, ZNF790-AS1, HECW2, CLTCL1, SLC44A3, LYNX1, PPFIA4, EBI3, CNTROB, AC067930.1, SPACA3, ACAP3, DBI, HRH3, DNAJC22, IFRD2, EIF1AD, SNRPG, ENSG00000249332,
AMN1-AS1, RASAL1, ZNF592, BROX, CAMKK2, LINC01315, HMG20B, AC100775.1, ZNF75A, ENSG00000249249, FEM1A, AC008840.1, AC135178.2, LOC100421100, TASOR2, AC026401.1, DNAH2, LLGL1, LOC124906347, PDCD2L, LOC124903956, NDUFC1, OCEL1, MSANTD3, PPP3R1,
LINC02739, AC134772.1, SUSD1, CLDN2, ENSG00000111780, H2AJ, TARBP2, SYBU, SATB1, RPL23AP5, ABRA, TMEM69, ARL15, MED16, TRIM26, ENSG00000215790, GPCPD1, PARGP1, SERPINH1, SEMA5A, NT5C1A, LINC03023, FREY1, SCARNA18B, MYCBP2,
FAM99B, GDF1, LAMA3, DMTF1, LCA5L, MPV17, ENSG00000280403, RNU2-36P, PKD1, H2AX, GSDME, PRELID1, AC022154.1, TLR3, PHLDB2, ENSG00000237540, SRD5A3-AS1, STARD3, ZFX-AS1, CYP2U1-AS1, TDRP, ENSG00000260000, ENSG00000257674, RASSF3-AS1, ENSG00000267530,
ENSG00000279259, ESR2, ABHD17C, DNAAF8, AC027601.3, BICD2, RNU4-2, PSKH2, CELF2-AS2, NOX3, LIN7B, C1orf122, ENSG00000259709, HDDC3, CASP7, GTPBP8, VWA8-AS1, CES2, LENG8-AS1, SRP19, AXDND1, ENSG00000226658, TADA2A, CDCA3, LOC102724710,
EHF, COQ9, KCTD12, ELMOD1, AC254629.1, ATP6AP1-DT, BCAP31, RAB3GAP2, CNOT7, DYRK2, ST3GAL3, MCRIP1, ENSG00000214546, RNF187, MIB2, POLR2L, RPS27AP6, PFKFB2, AP000919.4, FRG1FP, FOXJ2, MYL12-AS1, UBN2, UBAC2-AS1, ENSG00000268938,
CNTRL, MINDY2, OTULINL, SSPOP, FAM234B, L3MBTL2, HSPE1, TMEM191B, UBE2Q2, AC007552.2, NEUROG2, AP003128.1, ENSG00000241362, UBC, ANKRD12, ZNF449, ZNF808, PELATON, TMEM11-DT, AGK, ADPGK, MIF4GD, STAT5A, RAB1B, NSG1,
NELFA, MED28, RAB12, MACROH2A1, AMZ1, TMOD4, YAE1-DT, ENSG00000280262, THADA, ENSG00000283590, CPNE9, HLTF, AC005845.1, RN7SL81P, ENSG00000251066, PLSCR4, POLR2I, TBC1D8-AS1, RNU6-218P, PDE4C, TMPRSS4, CD99L2, CPT1B, LAX1, C3orf62,
NIFKP1, ENSG00000256837, UBE2K, ENSG00000280329, RPL9P14, ENSG00000236648, PARP3, ENSG00000229334, TMEM278, ZC3H8, MIR6726, SNORA14B, GCK, ENSG00000258982, PNPLA2, SLC29A4, RIMKLB, ENSG00000258544, STAT4, ENSG00000252192, MAP4K4, RPF1, RN7SKP219, EPM2A-DT, ESCO1,
RFC1, ZNF582-DT, PIPOX, PLOD3, KRT18P5, ALKAL2, SRP14, TMPO-AS1, ACOT8, CTNND1, A1CF, ENSG00000251209, NCOR2, ARHGEF28, FOSL1, WBP4, ENSG00000260519, INSIG1, ARPC4-TTLL3, SWI5, RGS18, HSPA4L, AKR1B1, SERPINI1, C14orf180,
ENSG00000274269, MIR550B2, GRB14, RRAGD, CORO1B, RAMP1, AATF, PRDM16-DT, SMIM18, MIR365A, ARIH2OS, ENSG00000270084, COX10-DT, ALAD, ENSG00000242154, CCDC169-SOHLH2, ENSG00000257065, FAM86MP, MLXIP, TMEM215, GOLM1, Z93241.1, RC3H1-DT, FAM9A, ENSG00000256633,
CD83, ZNF320, LARGE1-AS1, PPIL3, SRSF7, SNRNP27, RNU7-141P, EFR3B, ENSG00000283659, C4orf36, COL5A1, LOC124904039, DHRS2, FBXW11, USP1, POLK, AL161729.3, GPI, ENSG00000269019, NME2, PHF6, CRYZL2P, COMMD3, PRR16, EPC2,
SCTR, ENSG00000282885, ENSG00000225416, SLC25A34, GNAI1, RPL31P24, RASA3, MCUB, LINC01978, NHSL3, RYR3-DT, LINC02777, AC069148.1, MANEA-DT, ITGAV, MMP25, ITFG1, SLC9A2, TTC29, ENSG00000253633, PABIR2, MYLK, MXRA8, TZMP1, RESP18,
TNFRSF18, LAMA4, TCF12, TMEM181, PPP1CA, NEDD1, RTEL1-TNFRSF6B, DTYMK, ENSG00000257800, MAL, DMXL2, SNRPD2, AC008115.3, ZNF417, DSCAM, HSD11B1L, TLE5, LOC102724929, GINS2, WTIP, CKAP5, ASCC3, SEL1L, PLPP1, ZFHX3-AS1,
NAALADL2, METTL2B, CSRNP1, HAGHL, NICN1, AL049594.1, GORAB, ENSG00000254601, LOC100421400, PCSK5, ENSG00000248334, CPT1C, CNP, SLC7A4, PLEKHG5, MAST2, RANBP1, TRPT1, CHRM3-AS2, CBLL1-AS1, TBCCD1, FNTA, DIP2A, SRP72P2, CAMKK1,
GOLGA2, AC107396.1, ENSG00000228522, AP000879.1, AC016876.3, KLHL4, TPCN1, KPNA4, ALKAL1, TRMT2A, RNVU1-6, C1orf87, C6orf141, MAMDC4, PCYT1A, NAA50, EDEM3, CCNDBP1, AL162727.1, BMP2, MIR6790, ARL6IP5, RN7SL426P, RN7SL181P, MCEE,
WWC1, NBPF1, MSH3, ENSG00000254388, CNDP2, ENSG00000273537, AL513211.1, ZC3H7A, ZC2HC1C, OGDH, ENSG00000259827, RAPSN, ENSG00000250385, LINC01116, VIRMA-DT, TEX14, ENSG00000261007, ENSG00000231113, ANKHD1, ENSG00000240052, NPHP1, ACADM, HMGN1P17, NRTN, AC121338.1,
EEF1G, ENSG00000257302, ANGPT2, ENSG00000279711, HMGB1, ENSG00000271609, ENSG00000266913, NUDT22, WDR86-AS1, ENSG00000235090, DNAJC24, WWOX, TJAP1, ENSG00000234350, CATSPERG, IST1, MT1F, PRAM1, SNX2, PLA2G4D, CD63, JUND, GPD1L, CENPL, RN7SL736P,
PPTC7, MIR148B, RNU6-91P, CTRL, ENSG00000259144, ENSG00000269590, CCDC125, HVCN1, N4BP2L1, NCSTN, FBXL4, AC125603.1, ENSG00000237669, MYC, PLA1A, COL1A2, CA1, PEG13, RFC5, SAXO6, KCNJ13, MYO18A, RAD50, CRLF2, BNIP3P16,
CPLANE1, GTF2IP12, ENSG00000227832, CGN, AC027243.2, MRM3, SLC25A19, ENSG00000232894, ENSG00000236519, RN7SL449P, RBM15B, ENSG00000188002, AL445237.1, LOC107986837, AC078909.1, AC008897.2, TMEM123-DT, LINC03057, CIART, CSRP1-AS1, AC079949.2, ANKRD36BP2, NOB1, SNX9, AC005921.2,
DGUOK-AS1, LAMTOR2, ENSG00000264538, CPB2-AS1, GTF2F1, RN7SL390P, ATRNL1, LOC101927572, RGN, MDM4, AL160271.2, ENSG00000224027, BAZ2B, BAD, AIMP2, STXBP5, BBS4, ENSG00000227262, CAMSAP1, AC040934.1, AL390066.1, SUSD4, ENSG00000258513, LURAP1, FOLR3P1,
ENSG00000227054, CALR, TAF7L, SLC22A3, SORCS3, ENSG00000257649, BTG2, NOP58, DYNLRB1, ENSG00000254310, SNRNP25, ENSG00000214867, ATP8B4, LINC03021, LINC00670, NT5E, PARPBP, ENSG00000237643, TBX20, CRYGN, KMT5AP2, ABCA7, TTC34, ZSWIM7, ENSG00000254854,
AC007686.3, AL035404.2, MTF2, SPIN1, EPRS1, GCDH, KPNA1, AL356966.1, HPSE2, ZNF516, LNPK, ANK1, RN7SL265P, AL139288.1, HP1BP3, ENSG00000256276, MIRLET7IHG, BTK, PPP4C, ENSG00000267699, CDK13, ENSG00000280168, SLC6A2, NSMCE1-DT, ENSG00000236816,
KCTD6, ARHGAP4, AC022148.2, URM1, CYP2R1, SFXN2, LINC00940, WWC2-AS1, L3MBTL3, ZBTB4, UST, KCNF1, KSR2, AL121672.3, SMC3, MED23, SLC7A5, AC018731.1, KCTD1, PITPNB, LOC124905258, ARRDC1-AS1, ADRA2B, FDXR, ZNF589,
ARHGDIB, TIFA, CFL2, ARMC1, EHD1, LOC100652758, PTGDR2, AC104564.2, AC010163.1, TACR1-AS1, ENSG00000224535, CENPF, HINT1, ART4, SEPSECS, AC116025.2, AL450345.1, UBE2H, LDLRAD4, CORO1A, LZIC, ENSG00000274114, PVALB, WWP2, CALML5,
R3HCC1L, AC006449.2, BCKDHA, EOLA2, TAMM41, FHIP1B, ENSG00000239523, TSC2, RPS4XP2, YIPF5, ITGB1BP1, CETN2, FSD1L, REPS2, TRIM2, RARA, AC087289.2, IAPP, AL357127.1, TXNIP, BTBD6, SAA2-SAA4, ENSG00000237980, AK3, LOC105274304,
ATXN1, ABCC2, CFAP206, LAMP3, NPHP3-AS1, MESD, LOC93429, UPK2, CYP2F1, MIR325HG, ENSG00000214439, PPM1K, PPCDC, SALRNA2, HNRNPA3, GVQW3, PRKCE, ENSG00000279900, GNB2, AC034238.2, RNU1-47P, SRPK3, KIAA0232, UNG, ELP3,
BTBD8, MFSD8, ZC3H13, ENSA, TERT, ENSG00000240328, ZNF670-ZNF695, CYP19A1, ENSG00000261437, PTGFRN, TIMM10B, AMDHD1, ENSG00000279641, SERPINA11, AC211433.2, KRI1, ZSCAN32, ENSG00000227959, MIR5091, ENSG00000283156, CTNNA2, MIR662, AL109933.1, ENSG00000261614, AC026191.1,
ENSG00000255507, HCG27, CCDC144A, GPR199P, LOC100419642, EGLN1, CEP97, APCDD1, KLF11, SPTBN2, MTCO1P18, THAP8, ATP2C1, FABP5P13, SEPTIN7P1, PBRM1, RHD, AC104472.1, SOX7, SARS1, PRKD3, ENSG00000279025, NPW, ENSG00000261420, APOL4,
ENSG00000259924, RSL24D1, ENSG00000253785, LOC124900488, KLHL22, OVOL1, SNAI2, LINC01082, WDR87BP, AC068418.2, AC037487.1, PON2, NRP2, MED13, SAMHD1, MED26, ENSG00000232702, NFAT5, FOXA1, MIR4503, PLEKHF1, AC011445.1, ENSG00000235790, LAGE3, ZNF460,
ENSG00000282501, AP003068.1, C19orf33, MOB2, AC003070.1, RPL32P29, ENSG00000259717, RNU6-563P, SNX10-AS1, UBE2D1, HDAC4-AS1, LGALS1, SHISAL2B, PSMB7, ARHGEF1, NQO1, ORC6, SUN3, H2AZ2, PIGB, TRAPPC8, COPS9, ENSG00000260018, KLHL34, ENSG00000235159,
CD55, PIGV, IGHEP1, PIKFYVE, AL161785.2, WDTC1, NUDT16L2P, RNA5SP362, MTCL2, SNRNP200, DPP10, C3orf86P, ENSG00000229670, ALDH3B2, ENSG00000238344, SLC47A1, KLF4, RNA5SP207, DERL1, C11orf87, CNNM3, ENSG00000260927, DDX55, ENSG00000233511, ENSG00000279414,
C1orf50, RGS5, EPHA4, ENAM, CUL4A, ICE1, DIO3OS, UTP25, ENSG00000255966, URI1, SPRY4, ENSG00000279431, CHPT1, ENSG00000272916, CFAP69, HMMR, ZBTB3, NPFFR2, KCNK12, HK1, LOC124907978, CNN2, TRAPPC11, TDP1, RHPN1-AS1,
MIB1, ARHGEF6, ARL1, TLE3, FBXO34, HIP1, ARHGEF9, SLC25A1, NTM-AS3, DOLPP1, SERPINB6, LINC01426, VN1R83P, RAB3IP-DT, MED9, ADAMTS3, HOXB6, IL17RB, AC002368.1, ENSG00000248587, RNY3P11, DCHS2, RNF40, MIR1249, DR1,
DICER1-AS1, RPL36AP21, GPX7, TMEM86A, ENSG00000137843, SNORA53, VWA8, ENSG00000274256, RBM23, SFN, CLVS2, ENSG00000265690, TFDP2, SNORD3J, ITGB1, BECN1, ENSG00000280211, LINC01414, WDPCP, ENSG00000253320, AL445190.1, HPSE, TBX18, LOC105378289, HESX1,
AIP, CCP110, RNU6-169P, TRDD3, TTC31, SLC6A3, WWOX-AS1, ARFGAP2, RARRES2, DCLK3, RPL7AP8, TLCD1, LNC-LBCS, EXOC3L2, KCNMB4, RMST, ENSG00000272710, STRADB, RNU6-544P, TCAM1P, SUMO2, TP73, C2orf72, AC027228.2, CHCHD5,
AC025187.1, CASP8AP2, MAPK8IP1P1, RAB11FIP3, MT-CO2, ENSG00000247735, RAB40C, SGSH, AP003174.1, B3GNT2, MRPS16, KRR1, F2RL1, PLEKHB1, TSPEAR-AS1, CBX7, LINC03078, ABCA3, LUZP1, ANKRD54, ZBTB46, LYPD6, MIR6812, TCEAL4, AC009133.4,
RPS14, TRAPPC10, ENSG00000238164, OGDHL, AP1AR, LOC124904642, NRCAM, AC093281.1, ENSG00000228236, CREB3, DIAPH3, ENSG00000248569, ENSG00000128438, JPH3, IL1RAP, ENSG00000280419, SCG5-AS1, VCF2, ACOT9, RPL18AP10, ENSG00000254596, ENSG00000237517, ENSG00000237265, SRFBP1, LINC01429,
MFAP2, STPG1, MMRN1, LINC01569, TSC22D4, SF3A2, ZBTB5, GAS5, RPS15AP39, SPATA17, ENSG00000227738, AC026780.2, AGBL2, SYT2, SLC16A5, PCDH12, YARS1, ENSG00000219095, SCFD1, PRKAG2, SIRPG-AS1, RXFP1, GTF2F2, THBS2, ENSG00000256125,
LY6D, LOC100419515, TMCO1, GS1-24F4.2, IFITM3, ENSG00000222744, FHIP2A, RPS8, BRD2, ENSG00000228288, CLUH, RGS19, CCDC86, ENSG00000259753, PYGM, AC099811.5, ZNF383, ENSG00000228420, AC009061.1, ENSG00000256103, MIR210, NFXL1, PA2G4, TSHZ3, ENSG00000279599,
VPS36, NUP210L, ZNF600, CEBPD, AFF4-DT, ENSG00000255136, TAF13, HLA-F, RNU1-19P, ERFE, ENSG00000270849, ANKRD39, ZNF805, REEP6, ENSG00000279789, AC139149.1, NCAPG, MMP9, CNTFR, TMEM63C, AC026803.1, ENSG00000230273, PPARD, PARAIL, ASB16,
ENSG00000215838, NYX, ITM2C, GARIN5B, TOP6BL, SLC51A, RNF138P2, TMEM101, ENSG00000280353, DEMA1, PDCD1, CHRNA7, SNRPB2, SLC10A4, DYRK1B, ENSG00000226356, ZNF510, MSANTD2, SNHG8, ENSG00000261514, UBASH3B, HS3ST6, MYO1G, ENSG00000278982, LOC105372988,
CRIP2, ENSG00000266673, ENSG00000282682, SFXN3, TRIM38, NLRP3, PEBP1, FHIT, C13orf46, OR5BT1P, ENSG00000278998, TNKS, DTNA, ENSG00000233905, MAN1A2, NFIA, CCN1, MIR6715B, ETHE1, AC135166.1, HSP90B1, IGFBP7, MRM2, LINC00605, SLC2A5,
DAPK2, ENSG00000258197, ENSG00000248766, ENSG00000270775, ENSG00000248727, GGT1, RNU2-11P, SP1, PPP1R26P1, UCHL3, AL358937.1, SLC11A2, RBM45, KRABD4, ENSG00000253799, ANKRD23, MAP3K12, ENSG00000130703, BACE1, PHF12, ZBTB41, ZNF428, RAI2, ENSG00000219387, NRG1,
FERP1, ENSG00000226435, ENSG00000267518, ENSG00000230555, ALOX15, ENSG00000274769, STX11, AC245884.8, LOC100129734, AC005144.1, KIF3A, TMED2, AP003419.3, KRT18P64, SACS-AS1, ZNF200, MOB4, TFPI, MRPL46, DOK3, ENSG00000230091, ENSG00000228737, MT-TD, ENSG00000236527, AC012307.1,
RNU7-70P, FOXC2, PFN2, ENSG00000282413, LHX2, MGST1, FAHD2A, HSF5, ZNF324, COPG1, MTCO2P17, DMTN, PREX2, COMMD2, SERP1, GRHL2, NICOL1, GDF5, ENSG00000268582, ZBTB14, HMCN1, ZSCAN29, LBX1-AS1, VTRNA1-2, LOC124900350,
WDCP, ZFPL1, CYP1B1-AS1, ENSG00000279601, LINC02195, ENSG00000258568, FLII, TMEM9B, RN7SL592P, ENSG00000267166, MOB1B, H3C5P, ZBTB12, RBMS3, ENSG00000219553, RNU6-412P, ELOVL3, MOGAT1, ENSG00000235214, LMNB1-DT, MIR433, ENSG00000219747, WDR93, LOC105369167, CMTM2,
CREBBP, ETFBKMT, SH2D3C, ENSG00000239408, PKD1L2, EHBP1-AS1, KAZN, PGRMC1, MED31, RHBDL1, MIR6753, IQCE, LINC01145, SLC2A1-DT, ARL14EPP1, SDHAP2, H2AC11, MIR4999, MAP3K5, RHEB, MTPN, C16orf82, ENSG00000220139, TMSB15B, BLZF1,
RNU4-40P, WAS, PTGES3, STAM, AL133346.1, LDLRAD4-AS3, CASTOR3P, ARL4D, PTPN18, IL17D, AC090772.1, CCDC62, PDPR, AC104534.1, HPD, DMRT1, SNX18, ENSG00000250517, CMPK1P2, LOC124906380, ENSG00000272145, HR, RMP64, AC013468.1, AKAP9,
AL161785.3, AC020891.1, MMP11, FABP1, DCTD, GEMIN6, RP2, DUS4L, SPINDOC, LNPEP, TUNAR, ZNF519, AC002456.1, TGFB3, ENSG00000258325, ENSG00000196295, THUMPD1, MAN2A2, SDK1-AS1, REX1BD, ENSG00000229827, ENDOV, ENSG00000258595, VKORC1, CISH,
ENSG00000213645, DSCR8, ACER2, ENSG00000216809, AC073912.1, ALG11, INPP5K, MRE11, TNFRSF10D, SLITRK2, CA5BP1, ENSG00000225603, GAB2, MIR203A, NDUFV3, ANKH, LARP4, CCNB2, VMA12, VCAN, SNORA50C, TGIF1, DUX4L34, SNORD25, AC012317.1,
HIVEP1, MRAS, ZNF780B, AL133481.1, DUSP3, CBX3, TSNAX-DT, PXMP4, CTTNBP2, ENSG00000256937, AC013356.4, RNU6-126P, AC093512.1, TM2D3, TMED10, AL157414.2, PABPC5, NUP50, TRIM6-TRIM34, HABP2, NANOS2, AC004160.1, KLK13, TWIST1, ENSG00000283263,
MIR3163, NUP85, ENSG00000236540, MINDY2-DT, TCP11L2, ENSG00000255864, ADAMTSL4, GFY, ZFYVE21, AL603832.1, LOC100130801, CCDC157, ENSG00000237042, XPO6, TRAP1, MKRN7P, ENSG00000241499, MIR4525, AC113194.1, ENSG00000278952, AP000350.5, RAB35, ENSG00000280050, ENSG00000259788, MRPS18A,
CCDC121, ISY1-RAB43, STRN3, PKP1, TRMT5, ENSG00000186493, WIF1, LGALS8, BLTP3B-DT, NELFCD, ABCA4, ENSG00000224677, RDH13, GATAD1, SPCS1, FSAF1, LINC01353, ENSG00000214067, ENSG00000236751, ENSG00000227702, DIPK2A, CLDN11, RBFOX1, AHSG, AC003988.1,
DNAJC2, PTGS2, FNDC5, NDUFA6-DT, AC025822.2, NPC1, ENSG00000280319, GRIPAP1, IFT27, AL450992.1, EMX2, SLC35D1, ANKRD17, DUSP8, HPN, OIT3, FANCM, SMIM35, SPTLC1P4, THUMPD2, AC138057.1, NIPAL1, ENSG00000267570, ENSG00000231770, THOC3,
ENSG00000258373, ENSG00000269419, PDXP, FNTB, ENSG00000250909, RNF213-AS1, RNF170, PNPLA6, DFFB, AC017083.1, HTR2C, EPC1-AS1, ENSG00000272762, IMPA2, C16orf46, HSPA12A, MIR1289-1, DNAAF4, RN7SL692P, SYPL2, SAMD4A, TRAV38-1, MIR1302-4, LINC02368, MEIOB,
ENSG00000212978, PLD1, RNVU1-14, ANXA2, RNU11, RAC1, DNAJB14, MYPN, UGP2, TNPO2, ENSG00000254842, EIF4E1B, LMX1A, RALY, MAMSTR, UBXN2A, ARID5B, ENSG00000252230, ENSG00000236156, MAPK3, RIMS2, PHYKPL, C17orf58, MIR5680, PIEZO1,
XNDC1N, GLI2, SMYD5, UCN2, AC051619.4, ENSG00000232897, RPS18P3, HOXB7, ENSG00000269580, ZNF100, RAD51AP1, CRYL1, SLC25A4, TBCEL, HACD4, ENSG00000281162, FTSJ1, CCDC174, APCS, B4GAT1, CCDC107, SLCO2B1, GUCY1A1, ZIC5, MYH7B,
EFNA2, SYT11, ENSG00000269242, ENSG00000270324, TRABD-AS1, NMNAT3, SAXO1, EPS8L1, AL844908.1, RIOK3, MIR6806, CSNK1A1, BNIP3P1, GPC1-AS1, CASC3, LRRC1-DT, ENSG00000235354, TDH, RNU6-564P, ARHGAP32, NSUN5P1, AQR, RHBDD2, RBBP8NL, PCGF1,
BHLHE40-AS1, AC015849.4, RBM27-POU4F3, ENSG00000277112, ENSG00000280047, CAPN10-DT, NCAPD3, LOC124902623, RFT1, XRCC6, MINAR1, RPL17P1, ENSG00000249406, ERGIC2, AC022916.1, RNU6ATAC17P, VEPH1, LTBP1, ENSG00000203706, ENSG00000223653, ENSG00000246877, NPC1L1, MARCHF10-DT, GLP2R, ALMS1,
ZNF18, NUP160, LINC02804, UTRN, EXOC7, COQ6, ENSG00000275945, KLHL3, AL392086.1, ZNF470, GNA15-DT, ZNF557, SF1, TRAPPC12, SH3PXD2A, ENSG00000279650, ENSG00000243993, H2BC7, AP000894.3, LINGO1-AS2, YTHDF2, RNU1-103P, PAFAH1B1, PIP4K2B, CDCA2,
PAQR9, AC104457.2, SLC25A2, ENSG00000262304, SLC13A3, NFYA, ZNF691-DT, PLTP, ENSG00000251675, LRRC69, ST3GAL4, RNU4-73P, ENSG00000225386, RPL30, BX470209.1, COPS7B, ENSG00000281938, TMEM248, CKAP2L, PSD, AL352984.1, MIR6786, MIR3143, ENOX1, FNBP1,
ZNF112, USP38, VASP, ENSG00000227817, LNCOC1, C8orf33, SNHG28, PFKP-DT, SLC41A3, AC002511.1, PRR12, ENSG00000283151, PTPRVP, ASH1L, PAQR7, ENSG00000278013, SMIM1, CFLAR-AS1, CIMAP2, AL157932.1, BTBD10P1, RALGAPA1P1, NUP88, SVBP, SNCA,
SERPINB1, TAF1B, ENSG00000225138, IFT88, QPRT, MPHOSPH10P1, ENSG00000279510, AC092674.1, LIFR-AS1, CDADC1, ATP5MC2, DCTN5, MIR4487, LINC01194, ENSG00000158169, MIR759, ZNF524, STAT3, JPT2, MIR551A, ARVCF, OGFOD2, ENSG00000283338, WAC, ENSG00000259595
